Pathway: Adenine Phosphoribosyltransferase Deficiency (APRT)
Species: Rattus norvegicus
Database: PathWhiz, Enrichment Map gene sets
Identifier: PW000511
Note: members projected from human orthologs

Genes (34):
- Txn1 (thioredoxin 1)
- Adss2 (adenylosuccinate synthase 2)
- Entpd8 (ectonucleoside triphosphate diphosphohydrolase 8)
- Dguok (deoxyguanosine kinase)
- Entpd5 (ectonucleoside triphosphate diphosphohydrolase 5)
- Gmps (guanosine monophosphate synthase)
- Rrm2 (ribonucleotide reductase regulatory subunit M2)
- Nudt2 (nudix hydrolase 2)
- Ppat (phosphoribosyl pyrophosphate amidotransferase)
- Adsl (adenylosuccinate lyase)
- Adcy2 (adenylate cyclase 2)
- Guk1 (guanylate kinase 1)
- Gart (phosphoribosylglycinamide formyltransferase, phosphoribosylglycinamide synthetase, phosphoribosylaminoimidazole synthetase)
- Atic (5-aminoimidazole-4-carboxamide ribonucleotide formyltransferase/IMP cyclohydrolase)
- Gda (guanine deaminase)
- Gmpr (guanosine monophosphate reductase)
- Aprt (adenine phosphoribosyl transferase)
- Ampd1 (adenosine monophosphate deaminase 1)
- Nme6 (NME/NM23 nucleoside diphosphate kinase 6)
- Pde10a (phosphodiesterase 10A)
- Nudt5 (nudix hydrolase 5)
- Gucy1a2 (guanylate cyclase 1 soluble subunit alpha 2)
- Prps1l1 (phosphoribosyl pyrophosphate synthetase 1-like 1)
- Xdh (xanthine dehydrogenase)
- Ada (adenosine deaminase)
- Pnp (purine nucleoside phosphorylase)
- Impdh1 (inosine monophosphate dehydrogenase 1)
- Hprt1 (hypoxanthine phosphoribosyltransferase 1)
- Itpa (inosine triphosphatase)
- Pfas (phosphoribosylformylglycinamidine synthase)
- Pde4d (phosphodiesterase 4D)
- Atad1 (ATPase family, AAA domain containing 1)
- Paics (phosphoribosylaminoimidazole carboxylase and phosphoribosylaminoimidazolesuccinocarboxamide synthase)
- Gucy1b1 (guanylate cyclase 1 soluble subunit beta 1)
